INCA1 (Homo sapiens): relations recorded in MSigDB transcription factor motif sets

INCA1 has its expression controlled by EGR2; ESRRA; ETS1; HNF4A; ITGAL; MAZ; NFE2L1; PAX4; PPARA; SOX9; SP1; SREBF1; TCF3; TEAD1; VDR; ZEB1.